Organism: Escherichia coli K-12
Source: Gene Ontology annotations
Aspect: molecular function
Evidence codes: IDA direct assay; IEA electronic annotation

Genes annotated directly (1):
- fucO (L-1,2-propanediol oxidoreductase): enables, IDA PMID:40956; IEA

GO term: lactaldehyde reductase activity
Catalysis of the reaction: propane-1,2-diol + NAD+ = lactaldehyde + NADH + H+.
Identifier: GO:0008912
Parent terms: is a oxidoreductase activity, acting on the CH-OH group of donors, NAD or NADP as acceptor
Child terms with annotated genes: R-lactaldehyde reductase activity (1); S-lactaldehyde reductase activity (1)
